Organism: Homo sapiens
Source: Gene Ontology annotations
Aspect: biological process
Evidence codes: IEA electronic annotation

Genes annotated directly: involved in, IEA (9):
NTSR1, SLC1A1, SLC6A4, OPRK1, CARTPT, GRIA1, SIGMAR1, GRM5, TACR3

GO term: conditioned place preference
The associative learning process by which an animal learns and remembers an association between a neutral, unchanging environment and a putatively rewarding, internal state produced by a xenobiotic or drug.
Identifier: GO:1990708
Parent terms: is a associative learning
